Organism: Caenorhabditis elegans
Source: Gene Ontology annotations
Aspect: biological process
Evidence codes: IBA biological aspect of ancestor

Genes annotated directly (2):
- C29F7.3 (UMP-CMP kinase 1): involved in, IBA
- F40F8.1 (UMP-CMP kinase;UMP-CMP kinase 2): involved in, IBA

GO term: CDP biosynthetic process
The chemical reactions and pathways resulting in the formation of CDP, cytidine (5'-)diphosphate.
Identifier: GO:0046705
Synonyms: CDP anabolism; CDP biosynthesis; CDP formation; CDP synthesis
Parent terms: is a pyrimidine ribonucleoside diphosphate biosynthetic process; is a pyrimidine ribonucleotide biosynthetic process; is a CDP metabolic process
